Organism: Gallus gallus
Source: Gene Ontology annotations
Aspect: biological process
Evidence codes: IBA biological aspect of ancestor; IEA electronic annotation; ISS sequence or structural similarity

Genes annotated directly (6):
- C15orf62 (C15orf62 homolog): involved in, IBA
- CDC42 (cell division cycle 42): involved in, ISS; IEA
- CDC42EP1 (CDC42 effector protein 1): involved in, IBA; IEA
- CDC42EP2 (CDC42 effector protein 2): involved in, IBA; IEA
- CDC42EP3 (CDC42 effector protein 3): involved in, IBA
- CDC42EP4 (CDC42 effector protein 4): involved in, IBA; IEA

GO term: positive regulation of pseudopodium assembly
Any process that activates or increases the frequency, rate or extent of the assembly of pseudopodia.
Identifier: GO:0031274
Parent terms: is a regulation of pseudopodium assembly; is a positive regulation of plasma membrane bounded cell projection assembly
Regulates: positively regulates pseudopodium assembly
